# muscle myosin complex

Organism: Canis lupus familiaris
Source: Gene Ontology annotations
Aspect: cellular component
Evidence codes: IEA electronic annotation

A filament of myosin found in a muscle cell of any type.

Genes annotated directly (2):
- MYH1 (myosin heavy chain 1): part of, IEA
- MYH11 (myosin heavy chain 11): part of, IEA

Identifier: GO:0005859
Parent terms: is a myosin II complex; part of contractile muscle fiber
